Organism: Danio rerio
Source: Alliance of Genome Resources disease annotations
Evidence codes: IEA electronic annotation

Associated genes (2):
- nos1apa (nitric oxide synthase 1 (neuronal) adaptor protein a): implicated via orthology, IEA based on NOS1AP (Hsa)
- nos1apb (nitric oxide synthase 1 (neuronal) adaptor protein b): implicated via orthology, IEA based on NOS1AP (Hsa)

Disease: nephrotic syndrome type 22
A familial nephrotic syndrome characterized by onset of progressive kidney dysfunction in infancy, edema, hypoproteinemia, proteinuria, microscopic hematuria, effacement of the podocyte foot processes, glomerulosclerosis, and thickening of the glomerular basement membrane that has material basis in homozygous or compound heterozygous mutation in the NOS1AP gene on chromosome 1q23.3.
Identifier: DOID:0112268
Synonyms: NOS1AP-RELATED CONDITION; NPHS22
Parent terms: is a autosomal recessive disease; is a familial nephrotic syndrome
